# sphingosine-1-phosphate phosphatase activity

Organism: Rattus norvegicus
Source: Gene Ontology annotations
Aspect: molecular function
Evidence codes: IBA biological aspect of ancestor; IDA direct assay; IEA electronic annotation; ISO sequence orthology; ISS sequence or structural similarity

Catalysis of the reaction: sphingosine 1-phosphate + H2O = sphingosine + phosphate.

Genes annotated directly (7):
- Plpp3 (phospholipid phosphatase 3): enables, ISS; IBA; IEA; ISO
- Plpp2 (phospholipid phosphatase 2): enables, ISS; IEA; ISO
- Plpp6 (phospholipid phosphatase 6): enables, IBA; ISO
- Plpp1 (phospholipid phosphatase 1): enables, IDA PMID:10359651; IDA PMID:8663293; IEA; ISO
- Sgpp1 (sphingosine-1-phosphate phosphatase 1): enables, ISS; IBA; IEA; ISO
- Sgpp2 (sphingosine-1-phosphate phosphatase 2): enables, IEA; ISO
- Plpp7 (phospholipid phosphatase 7 (inactive)): enables, IBA

Identifier: GO:0042392
Synonyms: sphingosine-1-phosphate phosphohydrolase activity; SPP phosphatase activity; SPPase activity
Parent terms: is a lipid phosphatase activity
